Organism: Homo sapiens
Source: Enrichr library Rummagene signatures
Set type: gene sets mined from supplementary tables of open-access papers
Resource: https://rummagene.com/

Labelled up (154):
ABLIM3, ADAM19, ADAMTS5, ADAMTS6, ALKBH8, ALPK2, ANKH, ANO4, ANPEP, ARHGAP31, ATP13A2, ATP1B1, BHLHE40, BMPR1B, CAMK1D, CAMK4, CAMKK1, CDH11, CDON, CEMIP, CHRNA9, COL4A1, COL4A2, COL5A1, COL6A3,
CREB3L1, CXXC4, CYTL1, DACT1, DCBLD1, DCLK1, DIXDC1, DRAXIN, E2F7, EFR3A, EFR3B, ENAH, EPHB2, FAM117B, FAP, FERMT1, FHOD1, FHOD3, FMNL3, FOXS1, FRMPD3, FURIN, GADD45B, GALNT2, GASK1B,
GCLM, GUCY1A2, GXYLT2, HMGA2, HMGXB3, HS3ST3B1, HTRA1, HTRA3, ID1, IGF1R, IGSF9B, IL11, INHBA, INSYN2B, ITGA5, ITGB3, ITGB5, JAG1, JARID2, JUNB, KDM6B, KIAA1549L, KIF26B, KLF10, LAMC2,
LDLRAD4, LEF1, LGR4, LIF, LMCD1, LRRC15, MAF, MAP3K4, MBOAT2, MCF2, MFAP2, MLXIP, MMP10, MN1, MRC2, MSC, MYO10, MYO1B, NAV1, NET1, NFATC2, NOX4, NT5DC2, ODAPH, PBX3,
PCDHGC5, PCSK1, PDGFC, PDGFRB, PKNOX2, PLAU, PLPP4, PMEPA1, POLR1G, POMT2, PTPRK, PXK, RASA3, RFLNB, RGS16, RHOB, SCG5, SCX, SDC1, SEMA7A, SERPINE1, SHISAL1, SIK1, SKIL, SMAD7,
SNAI2, SOX4, SPDL1, SPOCK1, SRPX, ST6GAL2, STK38L, TAGLN, TBC1D2B, TBX3, TCF7, TGFB1, TIAM2, TLN2, TMEM39A, TNFAIP6, TPM1, TPST1, TRIB1, UBAP1, ULK1, UNC13C, UNC5B, VASN, VDR,
VEPH1, VSTM4, XYLT1, ZEB1

Gene set: PMC9067149-MOL2-16-1891-s001.xlsx-3031 up-SYMBOL
Study: PMC9067149
